Gene set: IL18BP
Species: Homo sapiens
Database: Harmonizome dataset Pathway Commons Protein-Protein Interactions
Description: interleukin 18 binding protein. The protein encoded by this gene functions as an inhibitor of the proinflammatory cytokine, IL18. It binds IL18, prevents the binding of IL18 to its receptor, and thus inhibits IL18-induced IFN-gamma production, resulting in reduced T-helper type 1 immune responses. This protein is constitutively expressed and secreted in mononuclear cells. Elevated level of this protein is detected in the intestinal tissues of patients with Crohn's disease. Alternatively spliced transcript variants encoding different isoforms have been described for this gene. [provided by RefSeq, Feb 2011] (NCBI Entrez Gene Database, 10068)
Link: http://www.ncbi.nlm.nih.gov/gene/10068
Set type: interacting protein
Association: protein-protein associations from low-throughput or high-throughput protein-protein interaction data
Measurement: association by data aggregation

Genes (2):
- IL18 (interleukin 18)
- IL37 (interleukin 37)
